Organism: Homo sapiens
Source: miEAA, miRTarBase mature

microRNAs (67):
- hsa-miR-6124
- hsa-miR-3609
- hsa-miR-8062
- hsa-miR-4433a-3p
- hsa-miR-301b-5p
- hsa-miR-3190-3p
- hsa-miR-212-3p
- hsa-miR-6833-5p
- hsa-miR-519c-5p
- hsa-miR-4657
- hsa-miR-4434
- hsa-miR-519b-5p
- hsa-let-7b-5p
- hsa-miR-548t-5p
- hsa-miR-4777-5p
- hsa-let-7e-5p
- hsa-miR-518d-5p
- hsa-miR-4491
- hsa-miR-4516
- hsa-miR-4717-5p
- hsa-miR-335-5p
- hsa-miR-4305
- hsa-miR-5703
- hsa-miR-4486
- hsa-miR-362-3p
- hsa-miR-576-3p
- hsa-miR-1295a
- hsa-miR-548ah-5p
- hsa-miR-4786-5p
- hsa-miR-5579-5p
- hsa-miR-15a-3p
- hsa-miR-5189-5p
- hsa-miR-1228-5p
- hsa-miR-378g
- hsa-miR-522-5p
- hsa-miR-4768-3p
- hsa-miR-3148
- hsa-miR-526a-5p
- hsa-miR-523-5p
- hsa-miR-518f-5p
- hsa-miR-132-3p
- hsa-miR-518e-5p
- hsa-miR-4755-3p
- hsa-miR-216b-3p
- hsa-miR-329-3p
- hsa-miR-1285-3p
- hsa-miR-6849-3p
- hsa-miR-4802-3p
- hsa-miR-603
- hsa-miR-8485
- hsa-miR-4314
- hsa-miR-519a-5p
- hsa-miR-4531
- hsa-miR-520c-5p
- hsa-miR-345-5p
- hsa-miR-5692a
- hsa-miR-548az-5p
- hsa-miR-301a-5p
- hsa-miR-5704
- hsa-miR-612
- hsa-miR-3941
- hsa-miR-3187-5p
- hsa-miR-4293
- hsa-miR-299-3p
- hsa-miR-340-5p
- hsa-miR-6860
- hsa-miR-6771-3p

microRNA set: OCLN
